HOXA7 (homeobox A7)
Homo sapiens, ChEA3 tissue library, fibroblast

Content: genes co-expressed with the factor in samples of this tissue

Co-expressed genes (300):
CCDC74BP1, GPR62, GS1-393G12.13, HOXC9, RRAGC, CD72, EIF2S2P4, CNTD1, MT-ND6, CATSPERH, NDUFAF3, RP11-315D16.2, DGAT1, TAF10, DEGS2, ATP2A1, RP11-54D18.4, PIPSL, RPL35A, RP11-432F4.2, CCDC107, RP11-47I22.4, SEC62, KB-1027C11.4, LDLRAD2,
RPLP1, TMEM79, FAM110A, BRICD5, SRPK2P1, EME1, ZNF385C, CCDC174, SUPT4H1, CIDEB, SNRNP35, PLTP, RPL23AP95, TOLLIP, MXD3, YIPF2, STAB1, TMEM184A, CAPN12, UQCC2, FAM149B1, RPL3P4, ITFG2, BOLA2, TREH,
XXBAC-BCX105D18.9, AL928654.7, LSMEM2, JMJD8, ATP6V0E1, DHRS7B, MTND6P4, RPS26, CIMIP2A, UPF3AP3, PAQR4, KRTAP2-3, RAD9A, CISD3, ERP29, MRPL51, MTND6P3, CMTM7, CCDC59, ABCF1, TAX1BP1, NPRL3, ARPC5L, SRRM1P3, POLR1G,
PLD4, MRNIP, METRN, FIP1L1, RNF39, HSPE1P2, RAB24, EIF5B, PPP1R7, CCDC34, CSNK2B, DGCR6, CLEC2B, FUZ, OR2A25, ZBTB7A, DNASE2, AP4M1, QTGAL, CTD-2369P2.12, EIF2S2, PLP2, DOC2A, MAMSTR, SPINK9,
GGNBP2, RP1-37E16.12, CHRNE, AC007192.4, SMC3, SRP72, EIF4A1P13, LRTOMT, COMMD9, AGBL5, SMAGP, GBA1LP, NKX6-2, FTH1P7, RP11-1099M24.7, RABEPK, TMEM11, IFITM10, SCFD2, SMDT1, RP11-341D18.2, WIPF2, RPL14, DALRD3, RNF187,
NDUFA1, TREX2, HOXA10, RPF2, CHMP3, ASB6, MTCO2P12, COPS6, HABP4, THOC7, ASB15, HEBP2, SLC5A2, DYNC1I2, RMND5B, RPL17-C18orf32, ARL5C, RPS27P15, AC141586.5, CCDC92, ECI1, NSRP1, DDX54, APBB1IP, CHCHD1,
TEDC1, RRP7A, SLC39A4, GPAT4, CDHR2, EIF2S2P2, ZC3H13, DLEC1, PURA, CTD-2207O23.10, DDTL, LYAR, BRK1, CAPS, SH3KBP1, CENATAC, MGLL, LMO4, RAD23A, TRNAU1AP, RP11-345J4.5, MRPS16, NDUFA9, PPT2-EGFL8, RNASEH2C,
GOLGA4, ESS2, RPL12P19, LTO1, ING2, FSCN3, BAG1, P2RY11, PDCD5P1, FAM133DP, ACOT9, MTND1P2, GPHRA, ANP32B, RP11-159H20.3, CWF19L2, NDUFA6, SUFU, NDUFB2, THOC2, RP11-791G16.4, RCCD1, RAD50, PA2G4, PHYKPL,
NDUFAF2, MPHOSPH8, POLR2E, CAMK2N1, PARVB, ATP5MG, DAQB-143M3.10, TM2D3, YWHAB, PLPP4, RP11-468E2.4, RP11-382N13.1, SLIRP, RPL13AP6, NR1I3, RPS19, FTH1P4, AD000671.6, RP11-449H3.3, MLLT3, ELOB, RPL7, MTDH, MIEN1, CDK11B,
HMGB3P8, CPNE2, MACO1, RPL12P35, POLD3, INO80B-WBP1, PTCD1, UBE2W, BAZ1A, CXCR5, ORMDL2, GINS3, DNAJB12, ESF1, ARG2, ZACN, EMG1, SRD5A3, NUDC, KLHL21, OGG1, RP11-694O4.1, FAHD1, ABHD11, HMGN5,
TTC28, CNPY2, PCMTD1P2, ROCK2, NR2C2AP, CCR10, RRAGD, WIPI2, ATOX1, RPL36, PDRG1, TRAPPC4, BRI3, ITGB5, CISD1, MNS1, KIF9, BAIAP2L2, ME2, CTD-2287O16.1, UPF3B, LMOD3, TMA16, SCAMP2, BCKDK,
CTSB, TMEM223, SPNS2, TCHP, FOXP1, NDUFA3, ZNF526, PTPN11, RP11-542C16.2, WDR83, RPL34P21, BRF2, MAMDC4, RPL27P12, TIMM22, WIPF3, PRICKLE4, PRPF40A, NPM1P4, SAP30BP, NEGR1, RPL5P9, UBXN11, PDHA1, MMP24
